GO term: DNA replication initiation
Species: Bos taurus
Database: Gene Ontology annotations
Description: The process in which DNA-dependent DNA replication is started; it begins when specific sequences, known as origins of replication, are recognized and bound by the origin recognition complex, followed by DNA unwinding.
Identifier: GO:0006270
Synonyms: DNA-dependent DNA replication initiation
Parent terms: is a DNA metabolic process; part of DNA-templated DNA replication
Child terms with annotated genes: cell cycle DNA replication initiation (3)
Aspect: biological process
Evidence codes: IBA biological aspect of ancestor; IEA electronic annotation; ISS sequence or structural similarity

Genes annotated directly (2):
- ORC2 (origin recognition complex subunit 2): involved in, IBA; IEA
- ORC4 (origin recognition complex subunit 4): involved in, ISS; IBA

Genes annotated directly: involved in, IEA (9):
ORC5, MCM6, PRIM2, POLA1, MCM4, MCM2, MCM3, MCM10, PRIM1

Genes annotated directly: involved in, IBA (4):
- GINS3 (GINS complex subunit 3)
- NOC3L (NOC3 like DNA replication regulator)
- POLA2 (DNA polymerase alpha 2, accessory subunit)
- TOPBP1 (DNA topoisomerase II binding protein 1)

Genes annotated directly: involved in, IEA; IBA (7):
- ORC6 (origin recognition complex subunit 6)
- CDC6 (cell division cycle 6)
- ORC1 (origin recognition complex subunit 1)
- MCM5 (minichromosome maintenance complex component 5)
- CDC45 (cell division cycle 45)
- MCM7 (minichromosome maintenance complex component 7)
- ORC3 (origin recognition complex subunit 3)

Further genes annotated to more specific terms (1):
CDT1
